Organism: Homo sapiens
Source: Enrichr library HuBMAP ASCTplusB augmented 2022
Set type: marker genes of a cell type
Resource: https://hubmapconsortium.github.io/ccf-asct-reporter/

Genes (103):
CYP46A1, TUNAR, HCN1, RP11-646I6.3, DOC2A, CCDC30, SERTAD4BP, ZFR2, ITK, LRTM2, PCSK2, FAM163A, TIGD1, HLA-L, RP11-484L7.2, AGBL4, RAPGEF4, CHRNA2, ZNF471, CACNB2, RP11-551L14.4, ADCY2, CNGB1, HTR3B, TBC1D32,
TEX9, KCNV1, ATXN3, ZBTB8B, GPR83, ARHGAP44, FRRS1L, EFCAB6, MCF2L2, CDKL5, KCNB1, SCN3B, LOC101927668, KSR2, SGSM1, PDE1B, REPS2, TEX35, FGF12, PITPNM3, PRMT8, DDHD1, ZNF891, STAR, SYT5,
SLC60A1, POU5F2, SSTR2, MBD5, PRKN, TECRL, B4GALNT2, ZNF124, GRM7, NEGR1, PGBD2, SCML4, CDH8, PABPC1L2A, DLGAP3, SYT16, PPEF1, CLEC2D, SPATA6L, TAFA2, FCRL3, ZNF493, LLNLF-187D8.1, ZBP1, TRHDE,
INTU, SVOP, DDX25, TMEM130, CPEB3, GLRA3, ERVW-1, NAPB, RP11-586D19.1, CDH12, TRAPPC3L, CCDC171, SAMD3, CABP1, PNPLA5, CNNM1, LASP1NB, FADS6, CDH9, FAM78B, ZNF540, KIAA0513, CFAP69, FBXL2, MAS1,
SLC12A5, KIRREL3, CBLN2

Gene list: Exc L2 LAMP5 KCNG3 - Brain
